Gene list: Myositis
Species: Homo sapiens
Database: Enrichr library Jensen DISEASES
Set type: genes associated with a disease
Resource: http://diseases.jensenlab.org/

Genes (19):
AARS1, CCL2, CD40LG, CD68, CD8A, CDSN, EXOSC10, EXOSC9, HARS1, NARS1, NARS2, RO60, SNRNP70, TARS1, TARS2, TARS3, TNFRSF1B, TNFRSF25, TRIM21
